Plasmodium falciparum CDC/Honduras: curated Gene Ontology annotations
Source: UniProt-GOA
Evidence codes: EXP inferred from experiment; IDA direct assay; IPI physical interaction; ISS sequence or structural similarity

L-ornithine transaminase activity (molecular function, GO:0004587)
- OAT (Ornithine aminotransferase): enables, ISS

protein binding (molecular function, GO:0005515)
- SERA5 (Serine-repeat antigen protein 5): enables, IPI with UniProtKB:P04004 PMID:29567995

extracellular region (cellular component, GO:0005576)
- SERA5: located in, EXP PMID:12421632; located in, ISS
- MSP1 (Merozoite surface protein 1): located in, ISS

nucleus (cellular component, GO:0005634)
- RPII (DNA-directed RNA polymerase II subunit RPB1): located in, ISS

plasma membrane (cellular component, GO:0005886)
- SERA5: located in, ISS
- MSP1: located in, ISS

symbiont-containing vacuolar space (cellular component, GO:0020004)
- SERA5: located in, IDA PMID:12244052

symbiont-containing vacuole (cellular component, GO:0020003)
- SERA5: located in, EXP PMID:12244052; located in, EXP PMID:12421632
